Set: Cafe au lait spots multiple
Species: Homo sapiens
Database: Enrichr library Rare Diseases GeneRIF Gene Lists
Set type: genes associated with a disease
Resource: https://www.ncbi.nlm.nih.gov/gene/about-generif

Genes (14):
- PTPN11 (protein tyrosine phosphatase non-receptor type 11)
- MSH2 (mutS homolog 2)
- KITLG (KIT ligand)
- NF1 (neurofibromin 1)
- RYR1 (ryanodine receptor 1)
- KRAS (KRas proto-oncogene, GTPase)
- KIT (KIT proto-oncogene, receptor tyrosine kinase)
- PMS2 (PMS1 homolog 2, mismatch repair system component)
- MSH6 (mutS homolog 6)
- SPRED1 (sprouty related EVH1 domain containing 1)
- NRAS (NRAS proto-oncogene, GTPase)
- GNAS (GNAS complex locus)
- MAP2K2 (mitogen-activated protein kinase kinase 2)
- SPRED2 (sprouty related EVH1 domain containing 2)
